HPCAL1
Homo sapiens, Harmonizome dataset Pathway Commons Protein-Protein Interactions

hippocalcin-like 1. The protein encoded by this gene is a member of neuron-specific calcium-binding proteins family found in the retina and brain. It is highly similar to human hippocalcin protein and nearly identical to the rat and mouse hippocalcin like-1 proteins. It may be involved in the calcium-dependent regulation of rhodopsin phosphorylation and may be of relevance for neuronal signalling in the central nervous system. Several alternatively spliced transcript variants encoding the same protein have been found for this gene. [provided by RefSeq, Apr 2012] (NCBI Entrez Gene Database, 3241)

Link: http://www.ncbi.nlm.nih.gov/gene/3241
Set type: interacting protein
Association: protein-protein associations from low-throughput or high-throughput protein-protein interaction data
Measurement: association by data aggregation

Genes (19):
- ATXN1 (ataxin 1)
- NPM1 (nucleophosmin 1)
- MYLK2 (myosin light chain kinase 2)
- DDX5 (DEAD-box helicase 5)
- CEP76 (centrosomal protein 76)
- ARG1 (arginase 1)
- SLC34A1 (solute carrier family 34 member 1)
- DTX2 (deltex E3 ubiquitin ligase 2)
- SERPINH1 (serpin family H member 1)
- ACTB (actin beta)
- DSG1 (desmoglein 1)
- IKBKG (inhibitor of nuclear factor kappa B kinase regulatory subunit gamma)
- BUD13 (BUD13 spliceosome associated protein)
- APOD (apolipoprotein D)
- UBC (ubiquitin C)
- HIF1A (hypoxia inducible factor 1 subunit alpha)
- CLTCL1 (clathrin heavy chain like 1)
- ESR1 (estrogen receptor 1)
- HMG20A (high mobility group 20A)
